Organism: Rattus norvegicus
Source: Alliance of Genome Resources disease annotations
Evidence codes: IEA electronic annotation

Associated genes (2):
- LOC100911093 (CCA tRNA nucleotidyltransferase 1, mitochondrial-like): implicated via orthology, IEA based on CCA1 (Sce), TRNT1 (Hsa), trnt1 (Dre)
- Trnt1 (tRNA nucleotidyl transferase 1): implicated via orthology, IEA based on TRNT1 (Hsa), trnt1 (Dre)

Disease: sideroblastic anemia with B-cell immunodeficiency, periodic fevers, and developmental delay
A sideroblastic anemia characterized by onset of severe sideroblastic anemia in the neonatal period or infancy, has material basis in autosomal recessive inheritance of homozygous or compound heterozygous mutation in the TRNT1 gene on chromosome 3p26.
Identifier: DOID:0080209
Synonyms: SIFD
Parent terms: is a autosomal recessive disease; is a primary immunodeficiency disease; is a sideroblastic anemia; is a Fever; is a Developmental Disabilities
